PD233279
Homo sapiens, Probes & Drugs

Targets (11):
- AMPC: biochemical pActivity 6.9
- FFP: biochemical pActivity 4.3
- GFER (growth factor, augmenter of liver regeneration): biochemical pActivity 7.1
- KDM4E (lysine demethylase 4E): biochemical pActivity 4.4
- KMT2A (lysine methyltransferase 2A): biochemical pActivity 4.65
- LMNA (lamin A/C): biochemical pActivity 4.75
- MAPK1 (mitogen-activated protein kinase 1): biochemical pActivity 4.5
- MAPT (microtubule associated protein tau): biochemical pActivity 5.43
- MEN1 (menin 1): biochemical pActivity 4.65
- POLB (DNA polymerase beta): biochemical pActivity 4.4
- RECQL (RecQ like helicase): biochemical pActivity 4.55
